Cepaea nemoralis: curated Gene Ontology annotations
Source: UniProt-GOA
Evidence codes: ISS sequence or structural similarity

mitochondrial inner membrane (cellular component, GO:0005743)
- MT-CYB (Cytochrome b): located in, ISS
